microRNA set: tRNA uridine(34) acetyltransferase activity (GO:0106261)
Species: Homo sapiens
Database: miEAA, GO Annotations indirect mature

microRNAs (22):
- hsa-miR-4768-3p
- hsa-miR-6849-3p
- hsa-miR-4524b-3p
- hsa-miR-548c-3p
- hsa-miR-342-5p
- hsa-miR-3622b-3p
- hsa-miR-5583-3p
- hsa-miR-16-5p
- hsa-miR-6771-3p
- hsa-miR-3934-3p
- hsa-miR-4684-5p
- hsa-miR-193b-3p
- hsa-miR-3675-3p
- hsa-miR-4293
- hsa-miR-544b
- hsa-miR-6765-3p
- hsa-miR-3664-3p
- hsa-miR-1324
- hsa-miR-3622a-3p
- hsa-miR-4433a-3p
- hsa-miR-4786-5p
- hsa-miR-7162-3p
